Transcription factor: PBX4 (PBX homeobox 4)
Species: Homo sapiens
Database: ChEA3 tissue library, cervix
Content: genes co-expressed with the factor in samples of this tissue

Co-expressed genes (300):
FOXH1, PRSS30P, RP13-104F24.1, BNIP3P1, MROH7-TTC4, TRMT112P3, TDO2, ANP32D, RPL23AP19, OR52K3P, RP11-299H22.3, RP11-157D18.2, FDPSP8, RP11-297L17.6, RPS6P21, ATP5MC1P3, RP11-419L20.2, GCSHP4, RP11-420K14.2, USP12PX, ELOCP22, RPL34P3, NANOGP7, TTC39DP, RP13-313G19.2,
ZNF733P, RP11-323C15.1, BEND7P1, RP11-489M13.1, YWHAQP7, NANOGP8, TPM3P8, AC005189.6, NDUFB4P3, RP11-32P22.1, EIF3LP1, LRRC18, KARS1P3, TMSB4XP2, CD46P1, SIGLEC12, KCNA1, HNRNPA3P2, FAM197Y3, OR10V3P, CTD-2062A1.2, RP11-680H20.1, RP11-807C20.2, RP11-445P17.5, FCRL4,
CLEC4M, IPO7P1, CCR3, RPA4, KLKP1, CCDC17, ANXA2P2, RPSA2, SUSD3, RPL23AP75, MTND5P24, NPY6RP, SLC12A1, THAP5P1, VN1R1, CYCSP40, TTLL2, TCERG1L, C1orf141, AC092569.2, ARG1, FAM197Y7, AC005300.5, TPM3P4, ASIC4,
HAAO, SPATA31C1, DDX10P1, KRT8P25, RPL5P27, LRRC77P, FTH1P11, ASZ1, RPL12P37, TMEM70, RP4-576H24.2, TSPAN32, ARHGAP19-SLIT1, RPS18P6, RP11-440K22.1, PACC1, MIER2, SLC22A11, RPS3AP41, DEFA3, CACNA1F, CDH15, FMO9P, PPBP, MTCP1,
ARL11, CCDC163, RP11-331G2.6, TXLNGY, RP11-83A24.1, ZDHHC12, GPC2, APOA2, LURAP1, CNGA1, TRPM1, MIA, HMGN1P10, MINAR2, RPS10P16, RP11-631M6.3, RP4-765C7.2, PRR29, P2RX1, KCNH7, CYP27B1, CXCR2, RPS7P15, HFE, EPHX4,
RP11-128B16.5, EPHB1, GPRC5C, TATDN1P1, SIRPD, DNAI7, FRMD1, RP11-583F2.1, CCDC28A, CMTM2, DACH2, AOC4P, RPSAP36, TEKT2, RPL9P18, RPL6P8, SERPINB10, RP11-208P4.1, GPR18, RP11-119H12.1, LSM10, ACP7, DNAH3, MCOLN1, IRF3,
TMEM169, CDH8, RP11-193E15.4, DECR2, PDLIM1P4, GABRA4, ZNF709, RAX2, RABIF, ZBTB17, S100Z, IL23R, LY75, WASF1, TMEM8B, EXOC6, ASIC3, HMGB1P3, ZNF138, ENTREP3, CTC-487M23.8, ENTPD2, POMGNT1, INTS6P1, CYB561D2,
PRRT1, PSMD10P2, MEF2B, COQ7, LPAR2, ORAI1, RPS3AP26, CLEC12B, B3GNT8, RPL23AP16, ZNF541, PPP1R17, ZNF215, CTBS, MYPOP, SLC66A3, CTD-2192J16.22, LCAT, FAM131C, AC105342.1, POLR2I, IFITM2, EEF1A1P17, CCER2, CLDND2,
PPM1J, TXK, AC007906.1, CTD-2547L16.3, GRK7, DNAAF11, RP11-544M22.13, CHMP2A, HMGB1P8, RPL3P8, AKAP17A, CC2D1A, CRYBB3, LTBR, DNAAF3, SIDT2, LARP1BP2, ADIPOR1, WBP2, TNNI3, MBD6, NKPD1, RUBCNL, ZFPL1, MFNG,
S1PR5, LGALS17A, IFT27, COX5B, NXPH4, RNASEK, OR1AB1P, COPS7B, CCDC40, CCDC158, FBXL16, CALY, ANO8, ANKRD13B, LYL1, DYDC2, CARMIL2, CTD-2587H24.4, ADAMTSL5, AMHR2, C6orf136, REEP6, MIOX, MLF2, MMP15,
SMIM45, RPL35AP35, RAB4B, LSMEM1, IGDCC3, B3GNT6, VKORC1, KRT26, CLPP, SLC19A4P, ROGDI, FAM167B, ACSF2, PPIB, MAP4K2, HOXB5, TMEM37, METTL26, GALNS, RP11-762H8.2, IGSF8, CAMSAP3, KLHL2, ATN1, VWC2,
INPP5J, DLX4, OAF, CTSZ, OTX1, BPIFB4, ZDHHC18, QRICH2, OCEL1, ATG4B, CTD-2542C24.2, DDA1, GCGR, ZNF580, EFNA2, ALG3, ELL, IQSEC2, RABAC1, CCNO, GZF1, TP53AIP1, CCM2, FAAHP1, DNMT3B
